Anovulation
Homo sapiens, Enrichr library Jensen DISEASES

Set type: genes associated with a disease
Resource: http://diseases.jensenlab.org/

Genes (19):
- PHGDH (phosphoglycerate dehydrogenase)
- LHCGR (luteinizing hormone/choriogonadotropin receptor)
- POMC (proopiomelanocortin)
- LEP (leptin)
- KISS1 (KiSS-1 metastasis suppressor)
- STAR (steroidogenic acute regulatory protein)
- CYP19A1 (cytochrome P450 family 19 subfamily A member 1)
- AMH (anti-Mullerian hormone)
- GDF9 (growth differentiation factor 9)
- CYP11A1 (cytochrome P450 family 11 subfamily A member 1)
- GNRH1 (gonadotropin releasing hormone 1)
- IGF1 (insulin like growth factor 1)
- SNORA73B (small nucleolar RNA, H/ACA box 73B)
- DENND1A (DENN domain containing 1A)
- BMP15 (bone morphogenetic protein 15)
- SULT2A1 (sulfotransferase family 2A member 1)
- PRL (prolactin)
- SHBG (sex hormone binding globulin)
- AOPEP (aminopeptidase O (putative))
